GO term: positive regulation of respiratory gaseous exchange
Species: Homo sapiens
Database: Gene Ontology annotations
Description: Any process that activates or increases the frequency, rate or extent of respiratory gaseous exchange.
Identifier: GO:1903942
Synonyms: up regulation of respiratory gaseous exchange; up-regulation of respiratory gaseous exchange; upregulation of respiratory gaseous exchange
Parent terms: is a regulation of respiratory gaseous exchange; is a positive regulation of multicellular organismal process
Regulates: positively regulates respiratory gaseous exchange by respiratory system
Aspect: biological process
Evidence codes: IEA electronic annotation; ISS sequence or structural similarity

Genes annotated directly: involved in, ISS; IEA (4):
NMBR NMB GRP GRPR
